dilated cardiomyopathy 1Z
Mus musculus, Alliance of Genome Resources disease annotations

A dilated cardiomyopathy that has material basis in mutation in the TNNC1 gene on chromosome 3p.

Identifier: DOID:0110434
Synonyms: CMD1Z
Parent terms: is a monogenic disease; is a dilated cardiomyopathy
Evidence codes: IEA electronic annotation

Associated genes (1):
- Tnnc1 (troponin C, cardiac/slow skeletal): implicated via orthology, IEA based on TNNC1 (Hsa)
